GO term: phosphatidylinositol lysophospholipase A1 activity
Species: Saccharomyces cerevisiae S288C
Database: Gene Ontology annotations
Description: Catalysis of the reaction: a 1-acyl-sn-glycero-3-phospho-(1D-myo-inositol) + H2O = sn-glycero-3-phospho-1D-myo-inositol + a fatty acid + H+.
Identifier: GO:0120561
Synonyms: phosphatidylinositol lysophospholipase A1-type activity
Parent terms: is a lysophospholipase A1 activity
Aspect: molecular function
Evidence codes: EXP inferred from experiment; IEA electronic annotation

Genes annotated directly (1):
- PLB1 (lysophospholipase): enables, EXP PMID:10497163; IEA
